GO term: pseudohyphal growth
Species: Aspergillus nidulans FGSC A4
Database: Gene Ontology annotations
Description: The process in which cells grow as a chain of physically attached, elongated cells in response to an environmental stimulus or stimuli.
Identifier: GO:0007124
Parent terms: is a cell growth; is a growth of unicellular organism as a thread of attached cells
Aspect: biological process
Evidence codes: IEA electronic annotation

Genes annotated directly (2):
- ste20: involved in, IEA
- ANIA_03424 (oxysterol-binding protein related protein OSH3): involved in, IEA
